Transcription factor: Erg (ETS transcription factor) (part 4 of 7)
Species: Mus musculus
Database: UniBind robust binding sites
Method: ChIP-seq peaks with a well-placed motif match, within 1000 bases of a transcription start site; from most of the collection's experiments

Genes with a site, most supported first, continued:
Mir5625, Agbl5, Emilin1, Mpv17, Fosl2, Rgs12, Grpel1, 2210406O10Rik, Qdpr, Arap2, Klhl5, Ugdh, N4bp2, Apbb2, Atp10d, Usp46, Lnx1, ENSMUSG00000072852, Gm34648, Cxcl2, Cdkl2, Gm43147, Gm33100, ENSMUSG00000089809, Enoph1,
ENSMUSG00000098396, Gm15777, Nudt9, Pkd2, Lrrc8b, ENSMUSG00000105826, Rps15a-ps5, Mtf2, Idua, Pole, Gm42778, Ficd, Gm17122, Dynll1, ENSMUSG00000086368, Srsf9, ENSMUSG00000081282, Cit, Gm14508, Vsig10, ENSMUSG00000072688, Gm43275, Slc8b1, Drc10, Ppp1cc,
Hvcn1, Pptc7, Gm43412, Clip1, Gm43797, Zcchc8, Kntc1, Rsrc2, Hip1r, Ncor2, Bri3bp, Tmem248, Gm6598, Orai2, Sh2b2, Epo, ENSMUSG00000090873, Mepce, Zcwpw1, Pilrb1, Cops6, Zfp68, Gm42815, C130050O18Rik, ENSMUSG00000087248,
Mad1l1, Amz1, Arpc1a, Usp12, ENSMUSG00000104845, Slc7a1, 2210417A02Rik, 8430423G03Rik, Samd9l, Pon3, Slc25a13, Glcci1, Ica1, Coxfa4, Samtor, Mdfic, D830026I12Rik, Arf5, Gm17172, Ccdc136, ENSMUSG00000092956, Irf5, Tspan33, Zc3hc1, Copg2,
ENSMUSG00000085321, Mir29a, Plxna4os1, Luc7l2, Casp2, Pdia4, Zfp212, Krabd3, Gm16630, Tmem176a, Tmem176b, Cycs, 5430402O13Rik, Snx10, ENSMUSG00000099068, Hoxa4, Hoxa3, Gm28308, ENSMUSG00000086427, ENSMUSG00000099248, Gm16499, Chn2, Vopp1, Hpgds, Gng12,
ENSMUSG00000053442, Gadd45a, E230016M11Rik, Gm42889, Eif2ak3, Chmp3, ENSMUSG00000107406, Gm26628, ENSMUSG00000108371, Kcmf1, Dok1, Mob1a, Nat8f4, Mcm2, ENSMUSG00000093052, ENSMUSG00000097693, 1810044D09Rik, Foxp1, Setmar, Itpr1, Bhlhe40, Il17re, Brk1, Gm43912, Plxnd1,
Marchf8, Gm44957, Rassf4, Zfp637, Bid, Gm15856, Lpcat3, Chd4, Mir7045, Ccnd2, Tspan9, Tead4, ENSMUSG00000107946, Clec2d, Lrp6, Mansc1, Lockd, H4c16, Gm43969, ENSMUSG00000107839, ENSMUSG00000087277, Ppp1r12c, Tmem150b, Zfp579, Gm16306,
Smim17, Zik1, Zscan18, Trim28, Bbc3, ENSMUSG00000108807, Pglyrp1, Dmwd, Mark4, Ppp1r37, Cblc, Bcl3, Pvr, ENSMUSG00000090075, Zfp114, Pinlyp, Xrcc1, Ethe1, Zfp575, Zfp574, 4732471J01Rik, Hnrnpul1, Coq8b, Zfp974, Dyrk1b,
Timm50, Rinl, Hnrnpl, Gm44702, Sipa1l3, Zfp383, Zfp74, ENSMUSG00000063623, Kmt2b, Mir3569, Pdcd2l, Cebpg, Cep89, Faap24, Zfp507, E130304I02Rik, Ccne1, Plekhf1, Pop4, Gm28453, Cd33, Gm26247, Plekha4, Gm45628, E2f8,
Prmt3, Nipa2, ENSMUSG00000087178, 1700011C11Rik, Fam174b, ENSMUSG00000091890, Slco3a1, Isg20, Abhd2, ENSMUSG00000108387, Arpin, Furin, Zfp592, ENSMUSG00000109401, Gm10160, Mex3b, Gm39043, Abhd17c, ENSMUSG00000097016, Gm44861, Usp35, Kctd21, Map6, Gdpd5, Gm34821,
Ucp2, Plekhb1, P2ry2, ENSMUSG00000109171, ENSMUSG00000110239, ENSMUSG00000110301, Nup98, Stim1, Trim6, Gm22504, Ppfibp2, Btbd10, Pde3b, 4933406I18Rik, Plekha7, Rps15a, Gde1, Mosmo, ENSMUSG00000097343, Prkcb, Kdm8, Tlcd3b, Kctd13, Cdipt, Cdiptos,
Spn, Itgal, Srcap, 1700008J07Rik, Stx4a, Gm21974, Vkorc1, Rgs10, Oat, Mgmt, Glrx3, Pwwp2b, Gm16201, Mtg1, Ifitm3, Sigirr, Rnh1, Rassf7, Tmem80, Deaf1, Cd151, Gm10575, Mrgpre, Ppfia1, Pex11g,
Timm44, Zfp958, Slc9d1, Dcun1d2, ENSMUSG00000107742, Fbxo25, Erich1, ENSMUSG00000074461, Gm45555, ENSMUSG00000087981, Rnf122, Gm26978, Gm29243, Trmt9b, B430010I23Rik, Frg1, Cyp4v3, Sorbs2, Snx25, Gm15634, Cenpu, Klhl2, Lzts1, Zfp781a, Nr2c2ap,
Slc25a42, Armc6, Sugp2, Pde4c, Nr2f6, Mrpl34, Ano8, Gtpbp3, Pgls, Colgalt1, Large1, Smarca5, Samd1, Gm37352, Lyl1, Calr, ENSMUSG00000087685, Gcdh, Trir, Man2b1, Gpt2, Dnaja2, ENSMUSG00000098534, Zfp423, Cyld,
Rbl2, ENSMUSG00000109669, Nup93, Nlrc5, ENSMUSG00000097194, Adgrg3, Katnb1, Enkd1, 4933405L10Rik, Dpep2, Ist1, Glg1, Rfwd3, Mir1957b, Kars1, Terf2ip, Osgin1, Klhl36, Gm38379, Cyba, Mc1r, 4732419C18Rik, Gm45866, Abcb10, Sprtn,
Sipa1l2, Kcnk1, Nrp1, Mir1903, Gm45746, Kbtbd3, Aasdhppt, Yap1, Jrkl, Sesn3, Endod1, Fut4, Taf1d, Smco4, Slc36a4, Qtrt1, Gm16853, Ldlr, ENSMUSG00000097155, Bbs9, Prdm10, Ubash3b, ENSMUSG00000110773, Jaml, Ppp2r1b,
2010007H06Rik, Pou2af3, Poglut3, Isl2, Gm17226, Prmt2ip, Pml, Nptn, Adpgk, ENSMUSG00000111147, ENSMUSG00000111180, Tle3, Kbtbd13, Spg21, Pclaf, Rora, Adam10, Myzap, Rfx7, 4930509E16Rik, Fbxo9, Cilk1, Mto1, Gm17324, Hmgn3,
Gm29054, Gm37307, Snx14, Tmed3, Gm29395, Slc9a9, ENSMUSG00000101209, Pik3cb, Acy1, Abhd14b, Rbm15b, Cish, Gm17040, Ifrd2, Gm16343, Gnai2, Mon1a, Uba7, Rnf123, Cdc25a, Ccdc12, Gm42470, 4930520O04Rik, Plcd1, Exog,
4930516B21Rik, ENSMUSG00000111639, Cx3cr1, ENSMUSG00000111792, Tcaim, Exosc7, Zdhhc3, Shroom4, Usp27x, Gm14379, Was, Ebp, Ftsj1, Usp11, Araf, Zfp300, Gm14541, Nkrf, Septin6, Gm37564, Sash3, Zfp280c, Mospd1, Rtl8a, Rbmx,
Tmem185a, Irak1, Mir718, Mir5132, Rpl10, Lage3, Gab3, Vbp1, Prrg1, ENSMUSG00000081796, Uprt, Trmt2b, Timm8a1, Gprasp1, Armcx5, Mid2, Psmd10, Atg4a, Acsl4, Fam120c, A230072E10Rik, Shroom2, Nbdy, ENSMUSG00000109128, Gm15232,
ENSMUSG00000097797, ENSMUSG00000079671, Sgk3, Sulf1, Trpa1, Pkhd1, Efhc1, Kcnq5, Sdhaf4, ENSMUSG00000102495, Dst, Plekhb2, ENSMUSG00000102202, Ankrd39, Chst10, Tbc1d8, Il18r1, Dnah7b, Nabp1, Gm37535, Myo1b, Akap19, Mir7681, 4930444A19Rik, Tmem237,
ENSMUSG00000097573, Fzd7, Fam117b, Cd28, Ccnyl1, 2810408I11Rik, Gm28845, Rpe, Gm29114, Tns1, Rufy4, Dnpep, Fam124b, Gm47791, Pid1, Slc16a14, Gm16092, Gm7592, Gm55258, Sp100, Gm17017, ENSMUSG00000087538, B3gnt7, Gm28626, Ngef,
Neu2, Dgkd, Gm19582, Arl4c, Scly, Ilkap, Gm19085, Gpr35, Sned1, Macir, Gm53038, Gm7160, Phlpp1, Gm20753, ENSMUSG00000100247, Serpinb11, Tfcp2l1, ENSMUSG00000101224, Tmem177, En1, Gpr39, Gm37510, Gm29427, Gm15849, Gm1627,
Platr1, Elf3, ENSMUSG00000097448, Gm37423, Gm18553, Uchl5, Gm29170, Ptgs2, Ptgs2os, Hmcn1, Gm37671, Rnf2, Lamc2, C230024C17Rik, Glul, Teddm2, Mir8114, Cep350, ENSMUSG00000102833, Ralgps2, ENSMUSG00000101905, Cryzl2, Gm37731, Tnfsf18, Vamp4,
Prrc2c, Fmo2, Gm16587, Gm37184, ENSMUSG00000102363, Gm37856, Gm7626, ENSMUSG00000088246, Mgst3, Rxrg, Nos1ap, Atf6, Fcgr4, Tomm40l, Cd244a, Ly9, Pea15a, Casq1, Igsf9, Vsig8, Or10aa1, Or6k2, Gm37858, Adss2, Kif26b,
Gm38169, Coq8a, Gm37033, Parp1, Lbr, Capn2, Susd4, Hhipl2, ENSMUSG00000104022, Mtarc2, Atf3, Pacc1, ENSMUSG00000103653, Rcor3, Gm38118, Plxna2, Ipcef1, Gm21321, Ppil4, Ginm1, Zc3h12d, Adgb, Hivep2, Gm47710, Cited2,
Heca, Map3k5, Pde7b, Mir6905, Arg1, ENSMUSG00000112758, Ptprk, Tpd52l1, Fyn, Cdk19, Wasf1, Smpd2, Gm48671, ENSMUSG00000111171, Bend3, ENSMUSG00000075162, Gm47392, Gm22503, Prep, Ascc3, ENSMUSG00000112766, Nus1, Msl3l2, Ranbp2, Anapc16,
Ascc1, Pcbd1, Nodal, Gm48086, A930033H14Rik, ENSMUSG00000052426, Gm48148, Ggt5, Cabin1, Mif, Derl3, Dip2a, ENSMUSG00000085468, Gm49325, Aire, ENSMUSG00000065691, Stk11, Cirbp, Pcsk4, Reep6, Izumo4, Gadd45b, Ascl4, Igf1, Gm30073,
Dram1, Gas2l3, Anks1b, Mir1931, Gm18391, ENSMUSG00000089146, Gm29684, Gm47719, Gm47718, Gm48427, Atp2b1, Nav3, 9230102K24Rik, Gm19005, Cnot2, Gm31593, 4933411E08Rik, Gm47009, Msrb3, ENSMUSG00000086522, Gm10741, Gm4478, Gns, Gm48591, Rassf3,
Xpot, Srgap1, Rxylt1, Usp15, ENSMUSG00000099088, Gm4129, Lrig3, Cdk4, Os9, Arhgef25, Mbd6, ENSMUSG00000092593, Hsd17b6, Ptges3, Rbms2, Timeless, Esyt1, Ikzf4, Tespa1, Sfi1, Gm12735, Tcn2, Rnf215, Tbc1d10a, Osm,
Nefh, Rasl10a, Gm11963, Mrps24, Aebp1, H2az2, Myo1g, Egfr, Cnrip1, Cep68, Slc1a4, Lgalsl, Tmem17, Gm12052, Papolg, ENSMUSG00000084769, Stc2, Snrnp25, Stk10, Wwc1, Pwwp2a, Lsm11, Mir8100, Havcr2, Trim41,
Cnot6, ENSMUSG00000080487, Mgat4b, Maml1, Phykpl, Nhp2, Jade2, Xtbd1, Gm11188, Aff4, Sowaha, ENSMUSG00000054450, Slc22a5, P4ha2, Slc36a3os, Slc36a1os, Gm12249, Larp1, Mrpl22, H2bc26, Guk1, Med9, Med9os, Epn2, Ulk2,
Pigl, Pmp22, Hs3st3b1, Tmem238l, ENSMUSG00000055134, Vamp2, Cd68, Tnk1, 2810408A11Rik, Neurl4, Gps2, Eif5a, Ctdnep1, Elp5, ENSMUSG00000105100, Phf23, Bacc1, Med11, Mink1, Slc25a11, Rnf167, Spag7, Camta2, Zfp3, C1qbp,
Derl2, Mis12, Nlrp1a, Spns2, ENSMUSG00000105756, Haspin, Tax1bp3, Emc6, Sgsm2, Srr, Smg6, Rilp, ENSMUSG00000109715, ENSMUSG00000085088, Doc2b, Rph3al, Dbil5, Gemin4, Gosr1, Nufip2, Rab34, Gm11192, Rab11fip4os2, Mir193a, Myo1d,
AA465934, Ccl3, Wfdc17, Hnf1b, Chct1, Appbp2, Appbp2os, Bcas3, Smg8, Ska2, Prr11, Mtmr4, Supt4a, ENSMUSG00000084796, Mks1, Srsf1, Gm11508, Vezf1, Mrps23, Hlf, Epn3, Acsf2, Xylt2, Gm11542, ENSMUSG00000089404,
Gm11534, ENSMUSG00000099107, ENSMUSG00000099133, Hoxb7, Hoxb4, Cbx1, Gm11592, Arhgap23, Srcin1, Mllt6, Fbxl20, Erbb2, Lrrc3c, Thra, Nr1d1, Gm52966, Krt19, Wnk4, Vat1, Lsm12, Bloodlinc, Hexim2, Nsf, Ccdc47, ENSMUSG00000099125,
Bptf, Gm22378, Fam20a, Kcnj2, 4732490B19Rik, Kif19a, Cd300c2, Rab37, Sumo2, Tmem94, Mrpl38, ENSMUSG00000064588, Gm11742, Snhg16, Snord1a, Snord1b, Gm16045, Gm11729, 6030468B19Rik, Syngr2, Gm20708, Birc5, Socs3, C1qtnf1, Gm11748,
Cbx4, Mir1932, Chmp6, Reno1, ENSMUSG00000093264, Rac3, Dcxr, Sectm1b, Gm11792, Narf, Metrnl, Gm12589, Dtnbos, Dnmt3a, Ncoa1, Ubxn2a, Slc7a15, Lpin1, Gm22748, Gm48398, Gm48667, Gm19196, Rrm2, Kidins220, ENSMUSG00000113774,
Id2, Gm47713, Cmpk2, Adi1, Tspan13, Agmo, ENSMUSG00000114166, Immp2l, Nubpl, Gm47431, Arhgap5, Egln3, Snx6, Foxa1, Gm2649, Rps29, ENSMUSG00000099021, ENSMUSG00000105788, ENSMUSG00000106279, Gm48747, ENSMUSG00000113302, Pcnx4, Six4, Mnat1, Hif1a,
ENSMUSG00000087700, AI463170, Max, Gphn, Gm48226, Rad51b, 9430078K24Rik, Gm47752, ENSMUSG00000044062, Plekhd1, 1700052I22Rik, Gm49654, Acot2, Gm47943, Aldh6a1, Lin52, Zc3h14, D130020L05Rik, Unc79, Ppp4r4, Gm47648, Mir3069, Evl, Slc25a29, Cdc42bpb,
Gm48248, Gpr132, Tex22, ENSMUSG00000102301, Ighv1-47, Ighv8-4, ENSMUSG00000094787, ENSMUSG00000102313, ENSMUSG00000102332, Gm37511, ENSMUSG00000106601, Ighv1-82, Dync2i1, Rapgef5, Sp8, Macc1, Akr1e1, ENSMUSG00000094772, Gm28155, Zmynd11, Gm47411, Psma2, Mrpl32, Vps41, Nkapl,
H4c11, H2bc9, H4c4, Carmil1, Aldh5a1, ENSMUSG00000086448, Prl6a1, Gm34639, Serpinb6b, Gm47065, Gm47150, Gm48703, ENSMUSG00000114828, ENSMUSG00000114800, Dsp, ENSMUSG00000103789, ENSMUSG00000114525, Ofcc1, ENSMUSG00000114662, Gm48570, Gm47805, Gm47460, Gm32834, Gm26651, Gm16578,
Mxd3, Ddx41, ENSMUSG00000114633, Tmed9, Pcbd2, Fbxl21, ENSMUSG00000021557, ENSMUSG00000114460, Dapk1, Ctla2b, Gm49392, Gm49359, Zfp934, Fbp1, Gm47585, Mir3074-1, Mir24-1, Habp4, Zfp738, D030007L05Rik, Lpcat1, Cep72, ENSMUSG00000081816, Nr2f1, ENSMUSG00000114522,
Adgrv1, Lysmd3, Gm19139, A630019I02Rik, Arsb, Gm47210, Wdr41, Zbed3, Polk, Gm48575, ENSMUSG00000097828, Map1b, Gm26559, Smn1, Naip6, Marveld2, Gm37830, ENSMUSG00000114717, Mast4, ENSMUSG00000064455, Gm16416, Cwc27, Srek1ip1, ENSMUSG00000114422, ENSMUSG00000098836,
ENSMUSG00000099323, Map3k1, ENSMUSG00000085204, Il6st, Pelo, Gm10734, Parp8, Fgf10, Nnt, ENSMUSG00000116207, Paip1, ENSMUSG00000114369, Acox2, Fam3d, Gm47797, Gm48395, A430057M04Rik, Gm47920, Chdh, Stab1, ENSMUSG00000089241, Galnt15, Mapk8, Bmpr1a, Gm49364,
Cnih1, Gm48933, Gch1, ENSMUSG00000115312, Gm49038, Gm49086, Or5au1, Gm26328, Trav16, Cebpe, Ppp1r3e, Bcl2l2, Gm20521, Sdr39u1, Mcpt8, Phf11d, Tnfrsf19, 4930556J02Rik, Gm37820, ENSMUSG00000084465, Ctsb, Fdft1, Gm5464, Adam28, Lpar6,
Lrrc63, Tsc22d1, Epsti1, 9330188P03Rik, Mir17hg, Sox21, Sox21os1, Gm49033, Abcc4, Gm22379, Uggt2, Gm16835, Dock9, Selenop, Prkaa1, ENSMUSG00000115116, Fyb1, Lifr, Zfr, Gm38341, Gm48996, ENSMUSG00000115641, Cmbl, Sdc2, Laptm4b,
Stk3, Rnf19a, ENSMUSG00000115715, Gm34150, Grhl2, Gm16136, 4930548G14Rik, ENSMUSG00000115761, Zhx1, Gm29394, Fbxo32, Gm15943, Tmem65, Gm36677, Trib1, Myc, Dnaaf11, Gm17035, Ago2, Ptp4a3, Them6, Gm17189, ENSMUSG00000089396, ENSMUSG00000088128, Scrt1,
Gm49413, ENSMUSG00000116145, Rbfox2, Csf2rb, Kctd17, ENSMUSG00000068226, ENSMUSG00000097085, Ankrd54, Gm10863, Kdelr3, Rpl3, ENSMUSG00000105167, A430088P11Rik, 8430426J06Rik, Tef, Tob2, Mir33, Parvg, 5031439G07Rik, Wnt7b, ENSMUSG00000089680, Brd1, Cimap1b, Arsa, Cpne8,
Gm17546, Amigo2, Endou, ENSMUSG00000087397, Asb8, Zfp641, Cacnb3, Rnd1, Troap, Gm34284, Dnajc22, Spats2, Gpd1, Gm25897, Dip2b, Gm49474, Pou6f1, Galnt6, Fignl2, A330009N23Rik, Nr4a1, Krt7, Gm671, Krt8, Gm36026,
Krt18, Tns2, Tarbp2, Atp5mc2, Mir688, Nfe2, Gpr84, ENSMUSG00000085048, ENSMUSG00000076258, 4930509G22Rik, Mrtfb, Bmerb1, Ifitm7, Abcc1, Fgd4, Prodh, Ranbp1, Trmt2a, Comt, Txnrd2, Cdc45, Ufd1, Hira, Mrpl40, Yeats2,
Ap2m1, Fam131a, Ephb3, Liph, Igf2bp2, A230028O05Rik, Mb21d2, 4632428C04Rik, Fam43a, ENSMUSG00000116570, ENSMUSG00000116617, Bdh1, Gm15743, Gm46560, ENSMUSG00000116793, Gm49730, Ildr1, Nr1i2, Gm15713, Ccdc191, Qtrt2, Zdhhc23, Phldb2, 4930542D17Rik, Alcam,
Nxpe3, Cep97, Pros1, Chmp2b, Gm45029, Mir99ahg, Gm49603, Gm10791, Gm49226, ENSMUSG00000116993, Gm38477, ENSMUSG00000055972, ENSMUSG00000116536, ENSMUSG00000083226, ENSMUSG00000085337, Gm49722, Cbr3, Psmg1, Brwd1, ENSMUSG00000117289, Igsf5, Gm49948, Fam3b, Ripk4, Zbtb21,
A630089N07Rik, ENSMUSG00000023809, Gm6553, Qki, Acat2, ENSMUSG00000089883, Chd1, Rgmb, Zfp960, Gm6712, Zfp945, Bicdl2, Gm53023, Paqr4, Srrm2, Prss22, Tbc1d24, Abca3, Noxo1, Gfer, Gm50022, Jpt2, Ube2i, Mir3082, Rab11fip3,
Rgs11, Gm49773, Hmga1, Gm49774, Smim29, ENSMUSG00000116884, Rps10, ENSMUSG00000087387, Gm49804, Ilrun, Snrpc, Taf11, Anks1, Tcp11, Gm50238, Def6, Gm49874, ENSMUSG00000002250, Fance, Rpl10a, Gm49889, Fkbp5, ENSMUSG00000066170, ENSMUSG00000097714, Slc26a8,
Mapk14, Stk38, Gm26885, Gm36199, Ubash3a, Pde9a, Pdxk-ps, Pglyrp2, Zfp763, Ndufa7, Rps28, Kifc1, Daxx, BC051226, Zbtb22, Rgl2, Pfdn6, Wdr46, B3galt4, Rps18, Vps52, ENSMUSG00000092512, AA388235, Ring1, Mir219a-1,
Gm26940, Mir219c, Slc39a7, Rxrb, Gm20427, Brd2, H2-DMa, Btnl2, Gpsm3, Agpat1, Dxo, Whr1, Nelfe, Skic2, Lsm2, ENSMUSG00000073415, ENSMUSG00000096022, Clic1, Csnk2b, Gpank1, D17H6S53E, Gm20522, Bag6, Atp6v1g2, Nfkbil1,
Ddx39b, Gm22589, Flot1, Mdc1, Atat1, Mrps18b, Ppp1r10, H2-T10, ENSMUSG00000092277, Trim39, H2-M3, 9130008F23Rik, ENSMUSG00000117011, Adgrf5, Clic5, Gm17080, Vegfa, Ttbk1, Tbcc, Ubr2, Mdfi, Trem1, Trem3, Ebi3, Stap2,
Lonp1, Tnfsf9, Gm11110, Trip10, Efna5, Gm17133, Rab31, ENSMUSG00000117335, Zbtb14, ENSMUSG00000117069, Tgif1, Gm9320, Spdyaos, Ehd3, Gm31645, Ttc27, Crim1, ENSMUSG00000117648, Prkd3, Qpct, Gm17315, Cyp1b1, Thumpd2, ENSMUSG00000096415, Calm2,
ENSMUSG00000117486, Epcam, Gm1976, Arhgap12, Fzd8, Rbbp8, Gm50069, Gprasp3, Rmc1, Npc1, Dsg2, Dtna, Rprd1a, Bin1, ENSMUSG00000097413, Gypc, Epb41l4a, ENSMUSG00000088059, Mir1949, Ecscr, Smim33, ENSMUSG00000100320, Cystm1, Gm10544, Pcdhgb6,
Pcdhgc4, Pcdh12, Arhgap26, Gm15334, Prelid2, A930012L18Rik, Mcc, Ticam2, Dmxl1, Zfp608, Gm4221, AC163347.1, Marchf3, Wdr7, Afg3l2, Ccdc68, Rab27b, Poli, Gm32548, ENSMUSG00000117754, Lipg, Smad7, Ctif, Slc14a1, Sall3,
Gm27239, ENSMUSG00000089744, Gm45871, Cpt1a, Acy3, Cdk2ap2, Aip, Coro1b, Tbc1d10c, Pold4, Grk2, Syt12, Rce1, Rbm4b, Rbm4, Drap1, AI837181, Ccdc85b, Ovol1, ENSMUSG00000117861, Map3k11, Pcnx3, ENSMUSG00000098865, Tigd3, Mrpl49,
Fau, Vegfb, Macrod1, Slc3a2, Zbtb3, Lrrc10b, ENSMUSG00000100529, Ms4a6d, ENSMUSG00000086213, Gna14, Vps13a, ENSMUSG00000046388, Rorb, Anxa1, ENSMUSG00000118047, Gm3443, 1110059E24Rik, Abhd17b, Cemip2, Entrep1, Insl6, Ranbp6, Prkg1, Asah2, Sgms1,
Fas, ENSMUSG00000076300, Ifit1bl1, Tbc1d12, Frat1, Gm46644, Mms19, Ubtd1, Pi4k2a, Marveld1, ENSMUSG00000118354, 4933403J19Rik, Gm50323, Elovl3, Fbxl15, Trim8, Borcs7, Cnnm2, Nt5c2, Gm50281, AA387883, Mxi1, Mir6715, ENSMUSG00000099746, Plekhs1,
Vwa2, Afap1l2, Atrnl1, Pdzd8, Prdx3, Zfp950, Fam171a1, Fam107b, ENSMUSG00000081005, Usp6nl, Gm13391, Gata3, ENSMUSG00000025783, Gata3un, Gm37520, 4921504E06Rik, Otud1, Gm13346, ENSMUSG00000098575, Enkur, Thnsl1, Dph7, Gm53031, Gm13387, Tmem210,
Fut7, Camsap1, Egfl7, Dipk1b, Snhg7os, Slc2a6, Sardh, Rxra, Barhl1, Cercam, ENSMUSG00000099041, 1700001O22Rik, Ass1, Qrfp, ENSMUSG00000090157, Gm37169, Gm23369, Eng, Traf1, Glt6d2, Mir5128, Dennd1a, Nr6a1, Wdr38, ENSMUSG00000085755,
Gm13481, ENSMUSG00000085357, Rnd3, Cytip, ENSMUSG00000086603, Baz2b, Ly75, Cobll1, ENSMUSG00000086881, Scn2a, Gm13616, Nostrin, ENSMUSG00000085439, Cdca7, Sp3, Chrna1os, Hoxd3, Slc43a1, Cnot12, ENSMUSG00000085261, ENSMUSG00000085976, Tspan18, Gm10799, Hipk3, Elp4,
Immp1l, Lpcat4, Slc12a6, ENSMUSG00000096764, ENSMUSG00000099470, Mir674, Bmf, Bahd1, Gchfr, Pla2g4f, Capn3, Cdan1, Mapda, Lcmt2, Gm22953, B2m, Stard7, ENSMUSG00000103957, Astl, Zfp661, Gm14009, Zc3h8, Polr1b, ENSMUSG00000103532, Gm25703,
ENSMUSG00000086637, Sirpa, Ptpra, Ddrgk1, Slc4a11, Smox, Gpcpd1, Fermt1, ENSMUSG00000085709, Plcb4, Gm14210, Ndufaf5, Esf1, Gm11673, Dstn, Kat14, Pet117, ENSMUSG00000001768, Foxa2, Nxt1, Apmap, Abhd12, Zcchc3, 6820408C15Rik, Tspyl3,
Plagl2, Pofut1, ENSMUSG00000079001, Gm14215, Ahcy, ENSMUSG00000109877, Rbm12, Gm14225, Gm14221, Lpin3, Gm16751, Slpi, Neurl2, Cd40, Zfp663, Zfp334, Arfgef2, Gm20431, Peds1, Atp9a, ENSMUSG00000080415, Tshz2, Tfap2c, ENSMUSG00000087442, Rab22a,
Ppp4r1l-ps, Ppp1r3d, Fam217b, Hnf4g, Zc2hc1a, Hey1, ENSMUSG00000088004, Pag1, Zfand1, Mtfr1, Tbl1xr1, Naaladl2, Tnfsf10, Fndc3b, Sec62, ENSMUSG00000097786, Phc3, Ccdc39, Dnajc19, Sox2ot, Gm42693, Cetn4, Gm43439, ENSMUSG00000105359, Slc7a11,
Gm30074, Gm20402, ENSMUSG00000085174, Gm42842, Wwtr1, Gm24382, Plch1, Miso1, Ssr3, Gm3513, Tmem144, Fhdc1, Glt28d2, Gm37240, Sh2d2a, Tmem79, Rab25, Efna1, Gatad2b, Snapin, S100a4, Ivl, Rorc, Selenbp1, Rfx5,
Pip5k1a, Mir8099-1, BC028528, Plekho1, H3c15, H2ac19, ENSMUSG00000106587, ENSMUSG00000105610, H3c13, Bcl9, Prkab2, Pde4dip, Notch2, Zfp697, Man1a2, Igsf3, Hipk1, Gm15471, Rsbn1, Phtf1, Phtf1os, Gm29560, Rhoc, Cttnbp2nl, Rap1a,
Chil5, Dennd2d, 2010016I18Rik, Gstm7, Gstm2, Amigo1, Clcc1, Gm29151, Snx7, Gm42928, Gm42929, Slc44a3, A530020G20Rik, Gm43286, Fam241a, Gm43349, Hadh, Cxxc4, Mir1895, ENSMUSG00000097911, Manba, Gm42822, Dnajb14, Gbp3, Kyat3,
Gm43614, Selenof, Hs2st1, Clca3a1, Ccn1, ENSMUSG00000097183, Mcoln2, Ctbs, Gm43573, Adgrl2, Depdc1a, Bpnt2, Asph, ENSMUSG00000092724, Ccne2, Ints8, Pdp1, 1700123M08Rik, Triqk, ENSMUSG00000080359, Cpne3, Ttpa, Klhl32, ENSMUSG00000046219, Gm11906,
Pm20d2, ENSMUSG00000088338, Mob3b, B4galt1, Gm26049, Il11ra1, Dnajb5, ENSMUSG00000087142, Hrct1, Ccin, ENSMUSG00000088892, Shb, Gm22247, Trim14, Gm16731, Gm568, Galnt12, Zfp189, Mrpl50, Nipsnap3a, Nipsnap3b, Slc44a1, Gm12506, ENSMUSG00000085654, Ugcg,
Hsdl2, Tnfsf15, Tnfsf8, Tle1, C630043F03Rik, Rasef, ENSMUSG00000085034, Lurap1l, Ttc39b, Hacd4, Gm28096, Gm12708, ENSMUSG00000085835, Cyp2j6, Ttc22, Acot11, Gm12746, Echdc2, Zyg11b, Ttc39aos1, Foxd2os, Tal1, Efcab14, Akr1a1, 1700012C08Rik,
Kdm4a, Tmem125, Gm12862, Slc2a1, Zfp691, Ccdc30, Rimkla, Rlf, ENSMUSG00000086153, Rhbdl2, Oscp1, Lsm10, Eva1b, Ago4, Sfpq, Gjb3, Phc2, Ak2, Gm15906, Yars1, S100pbp, ENSMUSG00000087575, Txlna, Khdrbs1, Pef1,
ENSMUSG00000077323, Gm28872, Rcc1, Sesn2, Gm12981, Dnajc8, Ahdc1, Sfn, Gm29942, Crybg2, Cep85, Cnksr1, Gm12982, Mir700, Ifnlr1, Srsf10, Cnr2, Hmgcl, E2f2, C1qc, ENSMUSG00000085833, Rap1gapos, Rnf186, Akr7a5, Slc66a1,
Iffo2, Klhdc7a, Mir2139, 4930515B02Rik, ENSMUSG00000085395, Epha2, ENSMUSG00000048406, Fblim1, Plekhm2, 4930455G09Rik, Tmem51, Tmem51os1, Gm13062, Kazn, Pramel12, Zfp933, Mtor, Ciroz, Pgd, Ube4b, ENSMUSG00000084807, Gm13065, H6pd, Eno1, Vamp3,
Camta1, ENSMUSG00000098385, Gm20421, Gnb1, Fndc10, Ttll10, Gm13648, Plekhn1, Wdr46-ps, Steap4, ENSMUSG00000105068, Abcb1b, Gm5106, Sema3a, Fgl2, ENSMUSG00000105987, Nos3, Abcb8, Rnf32, Preb, Ift172, Gm43660, Gm43811, Ppp1cb, Gm43312,
ENSMUSG00000081618, Hgfac, Ablim2, Sorcs2, Mrfap1, Stx18, Zfp518b, Mir6414, Gm43183, Gm42966, Adgra3, Gm42460, Gm43176, Stim2, Rell1, 5830416I19Rik, Pgm2, Gm43837, Gm3716, ENSMUSG00000093029, Ube2k, Pds5a, ENSMUSG00000106978, Gm43790, Shisa3,
ENSMUSG00000106947, 4930425K10Rik, ENSMUSG00000085657, Chic2, Gm18345, Hopx, Polr2b, Noa1, Grsf1, Cxcl1, Gm23031, Art3, Shroom3, Paqr3, Antxr2, Gm42759, Gm15844, Spp1, Gm42793, Gbp11, Zfp326, Glmn, Rpap2, Gm26692, ENSMUSG00000105421,
Gfi1, ENSMUSG00000090030, Rpl5, ENSMUSG00000106028, Gm26953, Tpst2, Grk3, Oasl2, Cabp1, Pop5, ENSMUSG00000094377, ENSMUSG00000096243, Rplp0, C330018A13Rik, BC051077, Rasal1, Gm15749, Tmem116, Erp29, Mir7031, Gm15842, Atp2a2, Rnf34, Tmem120b, Mlxip,
Gm42907, Hcar2, Snrnp35, Scarb1, ENSMUSG00000104932, Vkorc1l1, Tpst1, Gm42884, Eif4h, Cldn4, Abhd11, Gm43372, Bud23, Dnajc30, Serpine1, ENSMUSG00000106190, Srrt, Slc12a9, Pilrb2, Azgp1, Adap1, Gm42424, ENSMUSG00000064694, Elfn1, Gm42805,
Chst12, Foxk1, Atp5mf, Rasl11a, Pds5b, Gm42642, Gm20617, Asns, Tmem106b, Smim30, 1110019D14Rik, Met, Cadps2, Iqub, Fscn3, Smo, Gm43800, Mkln1, Mkln1os, Podxl, Gm1401, Dgki, Rab19, Ephb6, Gm44284,
Tcaf1, Arhgef5, Gm44731, Rny3, Gimap5, ENSMUSG00000107574, Aoc1, Osbpl3, Gm6559, Hoxa9, ENSMUSG00000081872, Jazf1, Creb5, Prr15, Wipf3, Gm44185, Mindy4, Pde1c, Gprin3, Tnip3, Thnsl2, Mrpl35, Atoh8, 0610030E20Rik, Vamp5,
Vamp8, Ggcx, Mat2a, Particl, ENSMUSG00000108264, Eva1a, Gm17034, Hk2, Loxl3, Tia1, ENSMUSG00000101655, Anxa4, Gm44418, Gp9, ENSMUSG00000108120, Hmces, Gm26636, Gata2, Gm44207, Iqsec1, Mrps25, Arl6ip5, Mitf, Rybp, 0610040F04Rik,
ENSMUSG00000100219, Depp1, Rad52, ENSMUSG00000097831, Il17ra, Atp6v1e1, Bcl2l13, Gm44260, Gm4651, Usp18, Rimklb, 9330179D12Rik, Cracr2a, Gm44190, BC035044, BC064078, Klra2, Gm44182, Styk1, Gm17089, Dusp16, Gprc5a, Gm19434, Aebp2, Gm44013,
Slco1a7, Stk38l, Ergic2, 4732416N19Rik, Ipo8, 2610017A05Rik, Sinhcaf, Amn1, Resf1, Tmc4, Rps9, Pira12, Cdc42ep5, Rdh13, Eps8l1, Gm15494, Gm18973, Kmt5c, Gm24537, Isoc2b, Zfp580, Gm45508, Tmem160, Gipr, Fosb,
Ppp1r13l, Zfp112, Zfp108, Zfp93, Tescl, Kcnn4, Atp1a3, Lipe, Cxcl17, ENSMUSG00000108518, Ceacam1, Ceacam2, Gm21983, Mia, Ltbp4, ENSMUSG00000108592, Zfp607a, Zfp850, Lgals7, Gm44699, Actn4, 2200002D01Rik, Zfp82, Zfp146, Gm5113,
Gm26810, Syne4, Tyrobp, Proser3, Mir9769, Gm10640, ENSMUSG00000086184, Kctd15, ENSMUSG00000108333, ENSMUSG00000093153, Ankrd27, Rgs9bp, Tshz3, Zfp536, AI987944, Gm17102, AW146154, Gm20449, Siglece, Ctu1, ENSMUSG00000108783, Klk8, Napsa, Irf3, Prr12,
Fcgrt, Lin7b, Ppp1r15a, Fut2, ENSMUSG00000109602, Misfa, Gm14377, Mrgpra6, Gm2788, Peg12, Mir6416, Gm44794, ENSMUSG00000109039, Nr2f2, Gm44688, AU020206, Mesp1, Mesp2, Gm44974, ENSMUSG00000108757, Ttll13, Prc1, Gm15880, Whamm, Fah,
Tmem135, Gm44995, Eed, E230029C05Rik, Gm26862, Gab2, Aamdc, Capn5, Tsku, Lrrc32, Xrra1, Spcs2, ENSMUSG00000109002, Arhgef17, Stard10, Inppl1, Il18bp, Trim12c, Trim30c, Cyb5r2, Swap70, Sbf2, Parva, Tead1, Gm45355,
Rras2, Cyp2r1, Nucb2, Xylt1, Uqcrc2, Gm45112, Eef2k, Gm15774, Igsf6, Plk1, ENSMUSG00000086942, Nupr1, Mapk3, Maz, ENSMUSG00000108760, Zfp689, B130055M24Rik, Ctf1, Bckdk, Prss8, Bag3, Tacc2, Zranb1, Dock1, Bnip3,
Mir202, ENSMUSG00000085354, Mir7686, Ifitm5, Taldo1, Ifitm10, Ctsd, Tnni2, Lsp1, Kcnq1, Ano1, Saxo5, Cers4, Efnb2, ENSMUSG00000040467, Gm32540, ENSMUSG00000110245, Atp11a, Mcf2l, Grtp1, ENSMUSG00000099338, Rasa3, ENSMUSG00000098322, Xkr5, Ckap2,
Ap3m2, ENSMUSG00000054822, Tcim, Ido1, Zfp703, Nrg1, Dusp4, Cldn23, 5430403N17Rik, Gm38414, AI429214, Pcm1, Tlr3, ENSMUSG00000110289, Mfap3l, ENSMUSG00000109930, Nat2, Gm10033, ENSMUSG00000110052, Isyna1, Lrrc25, Pgpep1, Jund, Ushbp1, Abhd8,
Plvap, Cyp4f18, Eps15l1, Gm45779, ENSMUSG00000083922, Calr3, Rasd2, Lsm6, Gm30329, Smad1, Il15, Gm45449, Syce2, Hook2, Snx20, Nod2, Lpcat2, Gm15889, Gm15890, Dok4, 4930513N10Rik, Ces2g, Phaf1, Matcap1, ENSMUSG00000110611,
Exoc3l, Lrrc36, Pskh1, Cdh1, ENSMUSG00000102271, Marveld3, Nudt7, 4933408N05Rik, ENSMUSG00000090217, Sdr42e1, Mbtps1, Dnaaf1, Hsdl1, Gm45747, Usp10, ENSMUSG00000092329, Clmb, Fbxo31, Aprt, Cbfa2t3, Gm38092, 2310022B05Rik, Map10, Irf2bp2, Pard3,
Casp4, Pdgfd, Mmp27, Gm45494, Cep126, Amotl1, Gm47154, Shfl, Cdkn2d, Ap1m2, Rgl3, Rp9, Acad8, Thyn1, Gm48796, Gm31408, Arhgap32, Fli1, Dcps, Rpusd4, Sir2l1, Siae, ENSMUSG00000087047, Oaf, Nectin1,
Gm47204, Phldb1, Kmt2a, Bace1, Sidt2, Sik3, Cadm1, Zw10, ENSMUSG00000105991, Dlat, 2310030G06Rik, Sik2, Dmxl2, Idh3a, Dnaja4, Mir5710, Psma4, AY074887, Etfa, Neo1, Parp6, Gm5122, Paqr5, ENSMUSG00000088743, Anp32a
